# NSC-209931

Organism: Homo sapiens
Source: DGIdb

Targets (4):
- CYP1A2 (cytochrome P450 family 1 subfamily A member 2): DTC
- CYP2C9 (cytochrome P450 family 2 subfamily C member 9): DTC
- CYP3A4 (cytochrome P450 family 3 subfamily A member 4): DTC
- HPGD (15-hydroxyprostaglandin dehydrogenase): DTC
